KIAA1211
Homo sapiens, miEAA, NPInter mature

microRNAs (13):
hsa-miR-409-3p, hsa-miR-633, hsa-miR-450a-5p, hsa-miR-769-3p, hsa-miR-654-3p, hsa-miR-27b-3p, hsa-miR-33a-3p, hsa-miR-513b-5p, hsa-miR-450b-3p, hsa-miR-582-3p, hsa-miR-664a-3p, hsa-miR-544a, hsa-miR-892b
